# TRIM32 human tf ARCHS4 coexpression

Organism: Homo sapiens
Source: Enrichr library ARCHS4 TFs Coexp
Set type: genes whose expression correlates most with the named gene across public RNA-seq samples
Resource: http://amp.pharm.mssm.edu/archs4

Genes (299):
MEAK7, C4orf51, RPL23AP73, GATB, RP11-302B13.1, HCFC1R1, MEIG1, TRMT10A, IQUB, RPL31P15, PRR34, MAGED1, RSPO4, DIRC3, DRC2, CCS, G3BP2, HNRNPA3P13, FSCN3, UBE3A, CAPRIN1, RP11-539G18.1, KRT18P26, RP11-464D20.2, ST13,
ANKIB1, PFN2, RPS26P13, RPS7P8, RNFT1, RP11-118F2.2, NUDCD3, PCMT1, AL691477.1, AC011753.6, RP1-161N10.1, AC133141.1, RUFY2, RP11-153M7.1, HMGB1P35, RNF216, COQ5, GABRA2, SLC27A3, CDC42BPB, PIK3R3, TSLIG3A, FBXW11, RP11-252P18.1, LIMS4,
INSIG2, MEAF6, TMEM198B, MACIR, EFCAB9, RP11-396M11.1, RP11-17M15.2, ARL9, RPS23P9, PIP4P1, AC006994.1, RP4-595K12.1, RPS3AP42, SLC25A3, DCTN5, DUSP28, ZYG11B, RPL9P29, CLPTM1, AC007389.1, S1PR5, LRPAP1, TOR1B, RP11-734J24.1, ST13P20,
CALM1P1, PGM1, POLR2M, RP11-428P16.2, B4GALNT1, SEC13, RP11-346C16.4, AC243734.1, AP2B1, RPL39P40, URM1, CLIC1, PRSS12, IFT122, HMGN1P15, RP11-79D8.2, MBTPS2, PGAM1, CALCOCO1, RPS3AP53, SUMO4, RP11-1042B17.1, FGFBP2, ACTG1, RP11-112N19.1,
ECPAS, ZNF625, SNRNP27, ZNF138, LSM14B, FTH1P16, EMC6, ALG10B, INTS10, HDAC2, RPL38P1, KYAT1, AC007618.3, DCTN2, AC092835.2, AC091304.1, SETSIP, NALF2, GOT2, MTND4P15, TSLIG2, KEAP1, RPL21P10, RNASEH2C, MON1B,
C8orf89, RP11-274B21.1, RAB2A, CDH24, RP1-52D1.1, BBS2, MICALL1, PNMA8B, RBMX2, TRAP1, AASDHPPT, PEX10, RP11-70F11.2, RP1-6P5.2, FBXW4P1, NMBR, POLR3H, RPL41P5, PNMA1, RPUSD2, PFDN6, RP11-522B15.1, LDAF1, AC007390.4, EIF5P1,
RP11-94D20.1, PKIA, RP4-756H11.5, CTD-3066C23.1, PIERCE1, COQ6, HEPN1, B4GALT6, SIGLEC17P, RPSAP16, RP11-333A23.2, TERF1P3, OGFOD1, PARP16, OR7E37P, CD164, DDOST, KDELR2, RP11-579O24.1, RP4-740C4.5, RPSAP7, RP11-158M2.6, MTRNR2L8, NUB1, RP11-454F8.2,
PRSS30P, ELOF1, AC009474.2, AC002310.17, RAD1P1, PARVA, CTBP2P6, ZBTB4, RP11-727A23.1, RPL31P35, HNRNPA3P6, RP4-631H13.6, RCN1, OSBPL8, PHKA1P1, RPSAP69, RPL29P7, TSC22D1, RP11-8P13.1, GNL1, RP11-254G11.1, BCRP2, MON1A, FNBP1L, NUDT11,
PCDHB16, NMUR1, PPT2, RPL31P59, RP11-864G5.1, PARP6, RP13-685P2.7, OR7E55P, PIK3R4, PGAM5, ATP5F1B, PPP5C, PFN1P8, RP11-126D17.1, FIMP1, MARCHF4, DSTN, RP11-156F23.2, AKAP12, RP11-62H7.2, RP11-468E2.4, TPT1P9, PRDX2P1, KIF3B, CKS1BP6,
PCDH11X, MYG1, PLAAT3, LRCH1, PSMD2, MYB, ALDH18A1, GSTA4, YWHAQ, IFT70A, MPC1, AC091633.2, POP5, JPH4, UFC1, AC005019.2, OR7E38P, TESK2, DUSP14, RP11-255H23.5, KLHL9, RPL21P122, ST13P3, LDOC1, HAUS1P2,
MAIP1, PPP2R1A, TPD52L2, METTL21C, TMT1B, CTD-2207O23.12, EBNA1BP2, MIEF2, SYT3, RP11-84H6.1, TMEM87B, C11orf68, CCDC82, LDHAL6EP, CTB-20D2.1, RP11-405L18.4, WDR54, PCDHB2, RPSAP26, RP11-812I20.2, CHMP1A, AJM1, VPS39, CH17-140K24.5, ZIC5,
KIR2DL3, UBE2E2, CACNA2D2, FBXW2, SNX18P25, PUF60, GOLGA7B, RIOK2, CNOT7, RTP1, TCAF1P1, RPS18P1, GDAP1L1, PIKFYVE, TLK2P1, AL133244.1, GLOD5, TRIM27, UBQLN2, MTCYBP14, COG4, NT5C3B, RP3-522P13.2, CTD-2031P19.4
